regulation of RNA metabolic process
Homo sapiens, Harmonizome dataset GO Biological Process Annotations 2025

Any process that modulates the frequency, rate or extent of the chemical reactions and pathways involving RNA. (Gene Ontology, GO_0051252)

Link: http://amigo.geneontology.org/amigo/term/GO:0051252
Set type: biological process
Association: gene-biological process associations from curated gene annotations
Measurement: association by literature curation

Genes (12):
- MITF (melanocyte inducing transcription factor)
- NOVA2 (NOVA alternative splicing regulator 2)
- SYNGAP1 (synaptic Ras GTPase activating protein 1)
- PDE3A (phosphodiesterase 3A)
- USP36 (ubiquitin specific peptidase 36)
- OAS1 (2'-5'-oligoadenylate synthetase 1)
- METTL18 (methyltransferase 18, RPL3 N3(tau)-histidine)
- RC3H1 (ring finger and CCCH-type domains 1)
- YTHDF2 (YTH N6-methyladenosine RNA binding protein F2)
- RC3H2 (ring finger and CCCH-type domains 2)
- OAS3 (2'-5'-oligoadenylate synthetase 3)
- MBD4 (methyl-CpG binding domain 4, DNA glycosylase)
